Organism: Homo sapiens
Source: DisGeNET, all sources
Class: Disease or Syndrome

Score below 0.1, mostly text-mined (9):
ETFA, MUC1, EGFR, TP63, HAX1, GOLPH3, CARD9, BTBD8, WG

Disease: Mucormycosis
UMLS: C0026718
